# hereditary spastic paraplegia 3A

Organism: Mus musculus
Source: Alliance of Genome Resources disease annotations
Evidence codes: IEA electronic annotation

A hereditary spastic paraplegia that is characterized by lower limb weakness and spasticity that is generally non-progressive or extremely slow and has material basis in mutation in the ATL1 gene on chromosome 14q22.

Associated genes (3):
- Atl1 (atlastin GTPase 1): implicated via orthology, IEA based on ATL1 (Hsa), atl (Dme)
- Atl2 (atlastin GTPase 2): implicated via orthology, IEA based on atl (Dme)
- Atl3 (atlastin GTPase 3): implicated via orthology, IEA based on atl (Dme)

Identifier: DOID:0110791
Synonyms: autosomal dominant familial spastic paraplegia 1; autosomal dominant spastic paraplegia 3; autosomal dominant spastic paraplegia type 3; FSP1; spastic paraplegia 3; spastic paraplegia 3A
Parent terms: is a autosomal dominant disease; is a hereditary spastic paraplegia
